# endonucleolytic cleavage in ITS1 to separate SSU-rRNA from 5.8S rRNA and LSU-rRNA from tricistronic rRNA transcript (SSU-rRNA, 5.8S rRNA, LSU-rRNA)

Organism: Gallus gallus
Source: Gene Ontology annotations
Aspect: biological process
Evidence codes: IBA biological aspect of ancestor

Endonucleolytic cleavage between the SSU-rRNA and the 5.8S rRNA of an rRNA molecule originally produced as a tricistronic rRNA transcript that contained the Small SubUnit (SSU) rRNA, the 5.8S rRNA, and the Large SubUnit (LSU) rRNA, in that order, from 5' to 3' along the primary transcript.

Genes annotated directly: involved in, IBA (5):
FCF1, POP1, RPS21, RRP9, RRS1

Identifier: GO:0000447
Parent terms: is a endonucleolytic cleavage of tricistronic rRNA transcript (SSU-rRNA, 5.8S rRNA, LSU-rRNA); part of maturation of SSU-rRNA from tricistronic rRNA transcript (SSU-rRNA, 5.8S rRNA, LSU-rRNA); part of maturation of 5.8S rRNA from tricistronic rRNA transcript (SSU-rRNA, 5.8S rRNA, LSU-rRNA)
